Organism: Mus musculus
Source: Gene Ontology annotations
Aspect: molecular function
Evidence codes: IBA biological aspect of ancestor; IDA direct assay; IEA electronic annotation; IMP mutant phenotype; ISO sequence orthology; ISS sequence or structural similarity

Genes annotated directly (5):
- Chrm1 (cholinergic receptor, muscarinic 1, CNS): enables, IEA; IBA; ISO
- Chrm2 (cholinergic receptor, muscarinic 2, cardiac): enables, IMP PMID:9990086; IEA; ISS; IBA; 1 more
- Chrm3 (cholinergic receptor, muscarinic 3, cardiac): enables, IMP (part of phospholipase C-activating G protein-coupled acetylcholine receptor signaling pathway; occurs in type B pancreatic cell; occurs in plasma membrane) PMID:16753580; IDA (part of phospholipase C-activating G protein-coupled acetylcholine receptor signaling pathway; occurs in type B pancreatic cell; occurs in plasma membrane; directly positively regulates G protein activity) PMID:20440069; IEA; ISS; 2 more
- Chrm4 (cholinergic receptor, muscarinic 4): enables, IDA PMID:7916637; IEA; IBA
- Chrm5 (cholinergic receptor, muscarinic 5): enables, IEA; IBA; ISO

GO term: G protein-coupled acetylcholine receptor activity
Combining with acetylcholine and transmitting the signal across the membrane by activating an associated G-protein; promotes the exchange of GDP for GTP on the alpha subunit of a heterotrimeric G-protein complex.
Identifier: GO:0016907
Synonyms: acetylcholine receptor activity, G-protein coupled; G protein coupled acetylcholine receptor activity; G-protein coupled acetylcholine receptor activity; metabotropic acetylcholine receptor activity; muscarinic acetylcholine receptor activity
Parent terms: is a G protein-coupled amine receptor activity; is a acetylcholine receptor activity; is a G protein-coupled neurotransmitter receptor activity
